GO term: regulation of fibroblast apoptotic process
Species: Sus scrofa
Database: Gene Ontology annotations
Description: Any process that modulates the frequency, rate or extent of fibroblast apoptotic process.
Identifier: GO:2000269
Parent terms: is a regulation of apoptotic process
Regulates: regulates fibroblast apoptotic process
Child terms with annotated genes: negative regulation of fibroblast apoptotic process (2); positive regulation of fibroblast apoptotic process (5)
Aspect: biological process
Evidence codes: IEA electronic annotation

Genes annotated directly (1):
- IER3IP1 (immediate early response 3 interacting protein 1): involved in, IEA

Further genes annotated to more specific terms (6):
BCL2L11, GAS6, SFRP1, STK17A, STK17B, TP63
